breast carcinoma in situ
Danio rerio, Alliance of Genome Resources disease annotations

An in situ carcinoma that is located in the breast.

Identifier: DOID:8791
Synonyms: carcinoma in situ of breast; non-infiltrating carcinoma of breast
Parent terms: is a breast carcinoma; is a in situ carcinoma
Child terms with annotated genes: ductal carcinoma in situ (70); mammary Paget's disease (1)
Evidence codes: IEA electronic annotation

Associated genes (1):
- igf2r (insulin like growth factor 2 receptor): implicated via orthology, IEA based on IGF2R (Hsa)

Further genes annotated to more specific terms (70):
erbb4b erbb3a vegfab casp6a brca2 birc5a vegfaa si:ch73-383l1.1 socs1b rb1 fosl1a pak2a erbb3b prkcab socs2 rnasel2 erbb2 anxa1d erbb4a socs3a timp2a prkcaa ccnd2b ar casp6b.2
casp6b.1 birc5b ptgs2b hif1aa fosl1b pgr cdkn1a ccnd1 st14a bcl2b rela hif1ab flt1 timp2b ccnd2a socs3b hoxb13a timp4.2 areg tert anxa1a timp4.3 zgc:73226 socs1a ptk2ab
zgc:56622 tp53 rnasel3 bnip3 anxa1b bcl2a mmp9 anxa1c ptgs2a stat5a ptk2aa pak2b top2a ptges tymp timp4.1 st14b stat5b mmp2 src
